Organism: Mus musculus
Source: CellMarker 2.0
Tissue: Epithelium
Condition: normal

Marker genes (2):
- K1: experiment (PMID 32023462)
- Krt10 (keratin 10): reported as K10; experiment (PMID 32023462)

Cell type: Cornified cell, Epithelium
Papers: Cell Lineage Tracing Identifies Hormone-Regulated and Wnt-Responsive Vaginal Epithelial Stem cell. Cell reports 2020 (PMID 32023462)
